GO term: gephyrin clustering involved in postsynaptic density assembly
Species: Homo sapiens
Database: Gene Ontology annotations
Description: The clustering process in which gephyrin molecules are localized to distinct domains in the postsynaptic density as part of postsynaptic density assembly. Gephyrin is a component of the postsynaptic protein network of inhibitory synapses.
Identifier: GO:0097116
Parent terms: is a protein localization to synapse; part of postsynaptic density assembly
Aspect: biological process
Evidence codes: IBA biological aspect of ancestor; IDA direct assay; IEA electronic annotation; ISS sequence or structural similarity

Genes annotated directly (5):
- NRXN2 (neurexin 2): involved in, ISS; IBA
- ZDHHC12 (zDHHC palmitoyltransferase 12): involved in, IDA PMID:25025157; ISS; IEA
- NLGN2 (neuroligin 2): involved in, ISS; IEA
- NRXN3 (neurexin 3): involved in, IBA
- NRXN1 (neurexin 1): involved in, ISS; IBA
